Agelenopsis aperta: curated Gene Ontology annotations
Source: UniProt-GOA
Evidence codes: EXP inferred from experiment; IDA direct assay

extracellular region (cellular component, GO:0005576)
- P60178 (Mu-agatoxin-Aa1c): located in, EXP PMID:2914898
- P11061 (Mu-agatoxin-Aa1e): located in, EXP PMID:2914898
- P37045 (Omega-agatoxin-Aa4b): located in, EXP PMID:8232218; located in, EXP PMID:8216284
- P11058 (Mu-agatoxin-Aa1b): located in, EXP PMID:2914898
- P11060 (Mu-agatoxin-Aa1d): located in, EXP PMID:2914898
- P30288 (Omega-agatoxin-Aa4a): located in, EXP PMID:1311418
- P11057 (Mu-agatoxin-Aa1a): located in, EXP PMID:2914898
- P11062 (Mu-agatoxin-Aa1f): located in, EXP PMID:2914898
- P15969 (Omega-agatoxin-1A): located in, EXP PMID:1383207; located in, EXP PMID:2295621

calcium channel inhibitor activity (molecular function, GO:0019855)
- P30288: enables, IDA PMID:9129813
